# 3 iron, 4 sulfur cluster binding

Organism: Escherichia coli K-12
Source: Gene Ontology annotations
Aspect: molecular function
Evidence codes: IDA direct assay

Binding to a 3 iron, 4 sulfur (3Fe-4S) cluster; this cluster consists of three iron atoms, with the inorganic sulfur atoms found between the irons and acting as bridging ligands. It is essentially a 4Fe-4S cluster with one iron missing.

Genes annotated directly (5):
- frdB (fumarate reductase): enables, IDA PMID:10373108
- hyaA (hydrogenase 1 small subunit): enables, IDA PMID:22431599
- ispH (4-hydroxy-3-methylbut-2-enyl diphosphate reductase): enables, IDA PMID:19569147
- narH (nitrate reductase A subunit beta): enables, IDA PMID:2985594
- sdhB (succinate:quinone oxidoreductase,): enables, IDA PMID:2987254

Identifier: GO:0051538
Synonyms: 3 Fe 4 S cluster binding; 3 iron, 4 sulphur cluster binding; 3Fe-4S cluster binding; iron-sulfur cluster 3Fe-4S binding; iron-sulphur cluster 3Fe-4S binding; triiron tetrasulfide cluster binding
Parent terms: is a iron-sulfur cluster binding
